Organism: Macaca mulatta
Source: Gene Ontology annotations
Aspect: molecular function
Evidence codes: IEA electronic annotation

Genes annotated directly (2):
- PARP16 (poly(ADP-ribose) polymerase family member 16): enables, IEA
- PARP3 (poly(ADP-ribose) polymerase family member 3): enables, IEA

GO term: NAD+-protein-lysine ADP-ribosyltransferase activity
Catalysis of the reaction: L-lysyl-[protein] + NAD+ = H+ + N(6)-(ADP-D-ribosyl)-L-lysyl-[protein] + nicotinamide.
Identifier: GO:0140804
Parent terms: is a NAD+-protein mono-ADP-ribosyltransferase activity
